Abnormal Mouth Morphology MP:0000452
Mus musculus, Enrichr library MGI Mammalian Phenotype Level 4 2024

Set type: genes associated with a phenotype
Resource: http://www.informatics.jax.org/

Genes (16):
- Dctn5 (dynactin 5)
- Irf6 (interferon regulatory factor 6)
- Ift140 (intraflagellar transport 140)
- Itga6 (integrin alpha 6)
- Ficd (FIC domain containing)
- Dlx6 (distal-less homeobox 6)
- Enam (enamelin)
- Cfap161 (cilia and flagella associated protein 161)
- Apmap (adipocyte plasma membrane associated protein)
- Ift27 (intraflagellar transport 27)
- Acadsb (acyl-Coenzyme A dehydrogenase, short/branched chain)
- Fam107b (family with sequence similarity 107, member B)
- Ifnk (interferon kappa)
- Ednra (endothelin receptor type A)
- Dync2h1 (dynein cytoplasmic 2 heavy chain 1)
- Dlx5 (distal-less homeobox 5)
